Organism: Homo sapiens
Source: Enrichr library GO Molecular Function 2026
Set type: genes annotated to a Gene Ontology molecular function
Resource: http://www.geneontology.org/

Genes (54):
- SLC35E4 (solute carrier family 35 member E4)
- SLC25A6 (solute carrier family 25 member 6)
- SLC4A2 (solute carrier family 4 member 2)
- SLC1A5 (solute carrier family 1 member 5)
- SLC18A1 (solute carrier family 18 member A1)
- SLC35E1 (solute carrier family 35 member E1)
- CLCN4 (Cl-/H+ antiporter 4)
- SLC26A9 (solute carrier family 26 member 9)
- SLC35C1 (solute carrier family 35 member C1)
- SLC25A26 (solute carrier family 25 member 26)
- SLC7A5 (solute carrier family 7 member 5)
- SLC25A31 (solute carrier family 25 member 31)
- SLC35B1 (solute carrier family 35 member B1)
- SLC6A4 (solute carrier family 6 member 4)
- SLC4A3 (solute carrier family 4 member 3)
- SLC25A4 (solute carrier family 25 member 4)
- SLC7A11 (solute carrier family 7 member 11)
- SLC25A15 (solute carrier family 25 member 15)
- SLC19A1 (solute carrier family 19 member 1)
- SLC4A1 (solute carrier family 4 member 1 (Diego blood group))
- SLC26A3 (solute carrier family 26 member 3)
- SLC7A8 (solute carrier family 7 member 8)
- SLC26A2 (solute carrier family 26 member 2)
- SLC35E3 (solute carrier family 35 member E3)
- SLC25A30 (solute carrier family 25 member 30)
- SLC35A1 (solute carrier family 35 member A1)
- SLC18A2 (solute carrier family 18 member A2)
- CLCN3 (Cl-/H+ antiporter 3)
- SLC18B1 (solute carrier family 18 member B1)
- SLC22A11 (solute carrier family 22 member 11)
- SLC18A3 (solute carrier family 18 member A3)
- SLC47A1 (solute carrier family 47 member 1)
- CLCN5 (Cl-/H+ antiporter 5)
- SLC4A10 (solute carrier family 4 member 10)
- SLC25A5 (solute carrier family 25 member 5)
- SLC7A6 (solute carrier family 7 member 6)
- UCP2 (uncoupling protein 2)
- SLC35D1 (solute carrier family 35 member D1)
- SLC35E2B (solute carrier family 35 member E2B)
- SLC26A1 (solute carrier family 26 member 1)
- SLC22A6 (solute carrier family 22 member 6)
- CLCN6 (Cl-/H+ antiporter 6)
- SLC25A14 (solute carrier family 25 member 14)
- SLC35D3 (solute carrier family 35 member D3)
- SLC22A8 (solute carrier family 22 member 8)
- SLC35D2 (solute carrier family 35 member D2)
- SLC7A9 (solute carrier family 7 member 9)
- SLC25A11 (solute carrier family 25 member 11)
- SLC47A2 (solute carrier family 47 member 2)
- SLC25A20 (solute carrier family 25 member 20)
- SLC35H1 (solute carrier family 35 member H1)
- SLC4A8 (solute carrier family 4 member 8)
- SLC26A6 (solute carrier family 26 member 6)
- SLC35D4 (solute carrier family 35 member D4)

Gene list: Antiporter Activity (GO:0015297)
